Cell type: Oxyntic progenitor cell, Stomach
Species: Homo sapiens
Database: CellMarker 2.0
Papers: Genome-wide analysis of the oxyntic proliferative isthmus zone reveals ASPM as a possible gastric stem/progenitor cell marker over-expressed in cancer. The Journal of pathology 2015 (PMID 26178168)
Tissue: Stomach
Condition: normal

Marker genes (1):
- ASPM (assembly factor for spindle microtubules): experiment (PMID 26178168)
